Gene set: Small intestine_CT1_stem cell
Species: Homo sapiens
Database: Harmonizome dataset HuBMAP ASCT+B Augmented with RNA-seq Coexpression
Set type: cell type
Association: gene-cell type associations from curated genetic association studies
Measurement: association by various assays and literature curation

Genes (10):
ASCL2, CD44, CDHR1, RNF43, LGR5, OLFM4, CD34, MYL9, SOX9, BIRC3
